Organism: Mus musculus
Source: miEAA, miRTarBase mature

microRNAs (7):
- mmu-miR-181a-5p
- mmu-miR-451a
- mmu-miR-26a-5p
- mmu-miR-301b-3p
- mmu-miR-19b-3p
- mmu-miR-541-5p
- mmu-miR-136-5p

microRNA set: Grin3a
